Module: complement and other receptors in DCs (M40)
Species: Homo sapiens
Database: Blood transcription modules (Li and others, 2014)

Genes (13):
HLA-DQB1, HLA-DQA1, TLR8, SIRPA, CD86, ITGAX, OLR1, CD58, C1QC, C1QA, TYROBP, LY96, C1QB
